Gene set: developmental maturation
Species: Homo sapiens
Database: Harmonizome dataset GO Biological Process Annotations 2015
Description: A developmental process, independent of morphogenetic (shape) change, that is required for an anatomical structure, cell or cellular component to attain its fully functional state. (Gene Ontology, GO_0021700)
Link: http://amigo.geneontology.org/amigo/term/GO:0021700
Set type: biological process

Genes (154):
ZDHHC15, RECK, DLG4, GH1, SLC26A3, PLP1, PAX2, FOXA1, TFCP2L1, INSL3, ID2, SYP, FEM1B, FLVCR1, ANKRD17, RAB3A, GPAT4, PPARG, NR4A2, CDC25B, EPAS1, HES1, RB1, DMC1, BRCA2,
TAL1, CDH5, VSX1, ERCC2, FGFR1, CEND1, SEPTIN4, NTN4, SLC26A6, IL15, ANGPTL8, BHLHA15, CCL19, HOXA5, XBP1, RFX3, G6PD, DLD, DDIT3, FOXO3, VEGFA, PTH1R, KLF2, FBXO5, GATA3,
ESR2, CCL21, FGFR3, FZD5, CCNB1, CATSPERD, CDKN1C, NEUROG2, CDK5R1, CEBPA, AXL, RUNX2, BFSP2, PALM, GHRHR, LYL1, REC8, DAZL, IL21, ASCL1, ARCN1, EREG, POU2F2, CDKN1A, SCARF1,
PCSK4, RUNX3, SLC26A8, CFTR, ANKS1A, HIF1A, SOX10, CACNA1A, PRKACA, CATSPER3, FARP2, ALDH1A2, MMP2, SOX18, EPO, CD63, CBFB, DAG1, BFSP1, ABL2, PTEN, PICALM, L3MBTL3, CLN5, UNC13A,
PGR, FAM20C, S1PR1, GJA1, IRX5, TYMS, KDR, ROPN1L, KLF1, APP, SEZ6L, IHH, REN, FEV, SEZ6, CTNNB1, HBZ, RXFP2, SIX3, LHX6, ANG, SHANK1, GDF11, LGI4, CATSPER4,
SNAPIN, GNAQ, HES5, MAEA, TRIP13, BSPH1, EPB42, RPS6KA2, RBPJ, MECP2, EPHA8, NKX6-1, SOX8, RET, PDE3A, CABYR, GRIN1, STXBP1, BTK, CDK5R2, TMEM79, PABPC1L, PTBP3, TUSC2, RND1,
ACVRL1, PTK2B, GATA2, HOXB13
